# smooth muscle cell-matrix adhesion

Organism: Sus scrofa
Source: Gene Ontology annotations
Aspect: biological process
Evidence codes: IEA electronic annotation

The binding of a smooth muscle cell to the extracellular matrix via adhesion molecules.

Genes annotated directly (2):
- DDR1 (discoidin domain receptor tyrosine kinase 1): involved in, IEA
- VTN (vitronectin): involved in, IEA

Identifier: GO:0061302
Parent terms: is a cell-matrix adhesion
